Set: adult liver stem cell
Species: Homo sapiens
Database: Harmonizome dataset TISSUES Text-mining Tissue Protein Expression Evidence Scores
Description: Hepatic progenitor cells can be isolated from fetal liver and extrahepatic tissues. (BRENDA Tissue and Enzyme Source Ontology, BTO_0004270)
Set type: tissue
Association: protein-tissue associations from automated text-mining of biomedical literature
Measurement: association by text-mining

Genes (158):
KRT19 KRT7 AFP EPCAM ALB PROM1 THY1 CD34 KRT8 IGDCC4 DLK1 TAT KRT18 TDO2 HNF4A MATN2 FOXL1 LAMB1 INHBC CDH22 CDH1 CD44 PCNA GPC3 MET
CXXC4 NOTCH1 PJA1 GABRP SOX9 AGRN NCAM1 WNT3A GCFC2 ABCC3 SPINT1 ABCG2 FGF22 SAV1 FAH SSTR4 GRHL2 KREMEN1 FOXA2 ARF4 BMF AKT1 CCND1 COL9A3 COL8A1
KLF3 S100P NOTCH2NLA NOTCH2 G6PC1 PARD3 KRT14 DEFB1 TRIB1 BEX2 MAFA COL5A2 BEX1 PRKCI SAMM50 POT1 NEUROG3 CNTNAP2 NUMB RAB25 CLDN4 FOXA1 CD109 MAPK10 DPP4
CYBRD1 JAG1 NR2F6 CITED1 RAB3B FOXA3 NID2 MIRLET7C VIPR2 MIR93 MIR96 ITGB4 CHGA POU5F1 CTNNB1 MIR100 ST8SIA4 COL4A2 ROS1 TP53 CYP3A4 LAMA5 BCAT1 TRIM24 PROX1
ABCC4 PKM DKK2 FFAR4 CUL3 FZD6 TACSTD2 ITGA6 NID1 SLC2A5 LAMC2 GCG WNT1 OSM WNT3 PNPLA3 HLCS GSTM3 GOT1 ANXA3 NOTCH3 TNFRSF12A INS LAMB2 FGF10
THPO CXCL12 S100A4 GDF2 GSTA4 DDIT4 MUC1 CCN2 SDS CDKN1A CYP2E1 CYP7A1 HMGA2 FGF4 SMAD6 PDGFD SLURP1 COL4A1 STAT3 GOT2 NOTCH4 CLIP1 AQP1 GGT2P LTB
NKX2-2 DDR1 CPEB1 ASXL1 HNF1A BAD CDH2 CYP1B1
